Organism: Homo sapiens
Source: Harmonizome dataset GO Biological Process Annotations
Set type: biological process
Association: gene-biological process associations from curated gene annotations
Measurement: association by literature curation

Genes (32):
- ADRA1A (adrenoceptor alpha 1A)
- TAC1 (tachykinin precursor 1)
- STXBP1 (syntaxin binding protein 1)
- CNR1 (cannabinoid receptor 1)
- ADORA1 (adenosine A1 receptor)
- TACR1 (tachykinin receptor 1)
- CA7 (carbonic anhydrase 7)
- CA2 (carbonic anhydrase 2)
- HAP1 (huntingtin associated protein 1)
- GRIK1 (glutamate ionotropic receptor kainate type subunit 1)
- NLGN2 (neuroligin 2)
- NLGN1 (neuroligin 1)
- NPY5R (neuropeptide Y receptor Y5)
- NF1 (neurofibromin 1)
- CNR2 (cannabinoid receptor 2)
- CNTNAP4 (contactin associated protein family member 4)
- KIF5B (kinesin family member 5B)
- HTR1B (5-hydroxytryptamine receptor 1B)
- SLC6A1 (solute carrier family 6 member 1)
- PLCL1 (phospholipase C like 1 (inactive))
- PLCL2 (phospholipase C like 2)
- PRKCE (protein kinase C epsilon)
- BDNF (brain derived neurotrophic factor)
- SYN3 (synapsin III)
- DRD2 (dopamine receptor D2)
- NPS (neuropeptide S)
- NRAS (NRAS proto-oncogene, GTPase)
- OXTR (oxytocin receptor)
- NISCH (nischarin)
- HRAS (HRas proto-oncogene, GTPase)
- USP46 (ubiquitin specific peptidase 46)
- KRAS (KRas proto-oncogene, GTPase)

Set: regulation of synaptic transmission, gabaergic
Any process that modulates the frequency, rate or extent of GABAergic synaptic transmission, the process of communication from a neuron to another neuron across a synapse using the neurotransmitter gamma-aminobutyric acid (GABA). (Gene Ontology, GO_0032228)
Link: http://amigo.geneontology.org/amigo/term/GO:0032228
